# Elevated circulating dihydrouracil concentration

Organism: Homo sapiens
Source: Human Phenotype Ontology gene annotations

An increased concentration of dihydrouracil in the blood circulation. Dihydrouracil is an intermediate in the catabolism of uracil that is also known as 5,6-dihydrouracil.

Genes with this phenotype in their diseases (1):
- DPYS (dihydropyrimidinase): dihydropyrimidinuria (OMIM:222748)

Identifier: HP:0034593
Synonyms: Dihydrouracil high in blood; Elevated circulating 5,6-dihydrouracil concentration
Parent terms: is a Abnormal circulating pyrimidine concentration
